# MIIP

Organism: Homo sapiens
Source: Harmonizome dataset Pathway Commons Protein-Protein Interactions
Set type: interacting protein
Association: protein-protein associations from low-throughput or high-throughput protein-protein interaction data
Measurement: association by data aggregation

migration and invasion inhibitory protein. This gene encodes a protein that interacts with the oncogene protein insulin-like growth factor binding protein 2 and may function as an inhibitor of cell migration and invasion. This protein also interacts with the cell division protein 20 and may be involved in regulating mitotic progression. This protein may function as a tumor suppressor by inhibiting the growth or certain cancers. [provided by RefSeq, Sep 2011] (NCBI Entrez Gene Database, 60672)

Genes (3):
- ZDHHC17 (zDHHC palmitoyltransferase 17)
- PPP1CA (protein phosphatase 1 catalytic subunit alpha)
- HDAC6 (histone deacetylase 6)

Link: http://www.ncbi.nlm.nih.gov/gene/60672
